BEH3 binding targets
Arabidopsis thaliana, Plant Cistrome DAP-seq (O'Malley et al. 2016)

Family: BZR
Product: BES1/BZR1 homolog 3
GEO sample: GSM1925157
Assay: DAP-seq on native, methylated leaf genomic DNA
Peaks: 865
Target rule: peak summit from 1,000 bp upstream to 200 bp downstream of the gene start

Genes with a peak near their start (417):
RGP2, SDS, AT1G29790, SKP2B, AT2G29180, CSLG3, AT4G14300, ORTHL, GBF1, AT5G60010, AT1G07080, AT5G06970, AT1G14755, AT2G31010, AT1G29530, AT1G09665, AT3G11770, AT1G77250, TPR15, AT5G18200, PDIL1-3, MPK9, AT1G28540, AT3G06780, MS1,
AT1G64150, UGT75B1, AT4G18255, AT3G27968, CYP96A15, AT5G05480, AT1G73885, AT5G42957, PP2-B15, MIR396b, AT5G24750, BAT5, GATA12, AT3G50751, AT5G47610, SWN, AT3G07250, AAH, SMO2-1, AT1G27990, AT1G12250, AT1G70650, NAC102, AT5G19810, BIM2,
BUG22, LCD1, TPPF, AT5G66080, NF-YC10, AT3G03626, TXND9, AT1G29785, AT3G18880, AT1G47970, AT3G05500, AT5G07810, AT1G07985, TOZ, NAP1;4, ATAF2, AT4G16660, FEI2, AT5G56100, MIR164c, BEH2, AT2G45685, SMO2-2, UGT75B2, AT1G44820,
AT2G17360, ITPK1, AT2G18540, RKD5, AT2G44660, OPT3, CIB1, AT3G15280, AT1G71080, AT4G14290, PUP16, UBC18, SYP23, AT2G16245, AT2G16240, AT4G21010, AT3G04640, AT2G32150, AT5G51340, NodGS, AT5G14011, MYB12, AT3G15357, AT1G65570, AT2G38820,
AT5G52430, AT4G01671, SYP52, AT3G19274, AT3G08636, AT3G08640, PYL5, AHL18, AT1G07500, AT2G17350, AT2G14850, AT1G61780, AT4G16146, AT3G63480, AT2G43140, DAW1, ftsh10, AT3G15290, KIN2, AT4G33467, FEI1, AT4G22592, ABR1, PYL2, AT1G15770,
AT3G13510, AT4G17720, AT3G12320, FD4, AT2G33847, AT1G31410, AT1G05835, AT5G12043, NUDX19, AT1G14010, AT3G27970, APPR6, AT3G60340, AT1G79090, PAB1, AT4G34540, EDM2, MIR858a, AT5G23470, AT5G16140, AT4G11985, NUDX14, VIM5, AT3G59490, AT2G30766,
AT2G42950, AT3G53170, AT1G14950, SDN2, AT2G39170, rps15ae, FBH3, AT1G52950, SRF4, AT3G58640, AT2G35820, VIM1, LOG6, ATGSTF13, AT1G63720, MYB85, LBD31, RTFL16, AT4G22180, AtS40-3, MIR777, SD3, AT1G71090, AT1G66553, AT1G02670,
AT2G29510, AT1G15330, RAD23C, AT1G02210, AT3G60090, AT1G61790, AT3G18215, AT2G42750, EMB3126, ABIL1, PHO2, FEZ, AT1G14020, AT4G18230, FHL, HCF106, AT3G22510, EDA6, ELF5A-3, AT4G18950, AT1G09870, ABCG7, FBW2, AT1G62220, G3Pp4,
ETFQO, RABA2b, GAUT7, CSLG2, scpl16, PUB29, BGAL17, AT2G46200, RVE8, AT5G25790, MIPS1, AT3G08762, AT5G16800, CSY3, AT3G14330, AT2G14800, PDS1, AGL94, NOXY2, AT1G14330, AT1G59860, AT2G38905, AT2G44400, AT3G02480, AT3G19500,
AT5G18190, RSH3, AT3G18210, AT1G68110, AT3G44704, AT5G11620, AT3G54460, AT3G24929, HRB1, PHS1, AT5G03140, LBD20, AFP3, SS4, AT4G27415, AT5G33406, AT4G17940, MGP3, MTP11, AT5G05250, CBL1, TPPG, VHA-E3, SFH12, AT3G14340,
SP1L4, OEP6, AT5G38400, SAUR36, PGLCT, AT2G47350, ERF2, AT5G53010, AT5G02720, AT1G64142, AT4G35589, AT1G70280, HTA8, AT5G33399, AT5G09995, AT4G37850, DES-1-LIKE, LGT8, SPDS1, ABCD1, U3B, SDH2-3, AT3G30380, AT1G64140, AT2G42940,
AT3G59500, AT3G41761, ATAF1, AT1G79100, AT4G36370, AT5G07730, AT5G07315, ATOEP16-2, AT2G05786, AT5G60000, RD26, AT1G28530, AT5G57785, AT5G42960, AT4G16155, UVI4-LIKE, RNEE/G, TPPI, MGP, AT1G29540, AT3G03620, CAC3, BEH1, AT4G00030, AT1G12130,
AT3G16350, UGT73B4, CBL9, smB, AT2G37880, FAP1, AT4G12432, AT2G38660, AT2G42920, AT4G01245, RbcX1, AT4G21020, BTS, RPL23AA, GT72B1, AT5G38960, AT2G16230, AT1G75050, AT4G29420, AT2G42640, AT3G09570, GPAT7, AT1G03610, PAKRP1, AT3G13180,
AT1G76220, AT2G38025, ALDH3H1, AT1G19310, GolS2, AT4G29090, AT4G02360, AT5G16120, AT1G65920, AT1G77370, ARF16, AT5G18320, AT5G02730, AT3G48660, AT1G21975, AT3G44100, BAG7, SQE3, AT1G18735, AT3G48230, RPT1A, TOPP3, AT3G07030, AT5G65300, CLS,
AT5G02740, STZ, AT2G41312, AT5G15265, AT3G59765, SDR5, AT2G42040, ABI5, AT4G16970, AT5G05240, AT1G02660, RRF, AT3G60690, AT2G12190, AT5G22580, AT5G05965, AT1G19320, SWI1, AT5G66090, AT1G05340, AT3G49810, CH1, AT5G03995, RABA5E, MYB56,
AT1G15320, AT4G17560, AT2G39860, APC3, AT1G64210, CSLG1, PEI1, AT4G16140, ESE1, AT3G06895, HVA22A, ATECP31, SIR, AT3G44713, PLP9, CKX5, AT2G19180, AT3G48070, PAH1, AT2G44920, NPX1, AT2G01023, RAD23A, ASL1, AT5G20670,
AT4G18680, AT2G01010, BTI3, AT2G05790, AT1G56130, AT1G12120, AT5G06980, AT1G26795, AT2G38970, AT2G29170, AT1G12630, AT5G64710, PUB26, BRG3, AT3G44716, TOPP7, STE14A
